Basomedial amygdalar nucleus
Mus musculus, Enrichr library Allen Brain Atlas

Set type: genes expressed above or below the brain average in a brain structure
Resource: http://www.brain-map.org/

Up-regulated or higher (301):
Hint2, Gstz1, Pgbd1, Eefsec, Exoc7, Acvr2a, Rdh12, Zfp647, Acot12, Dner, Sec61a2, Six1, Dyrk1a, Fam110c, Vkorc1l1, Pip5k1b, Npat, Siglecg, Cpa4, Uxs1, Chchd6, Efna1, Bnc1, Higd1b, Cbx5,
Bag2, Meig1, Auts2, Ssr3, Clk2, Kdm4b, Dedd, Slc16a14, P2ry12, Rsrc1, Ulbp1, Grin3a, Gmfb, Col23a1, Ccl4, Scn5a, Bdh2, Cbr4, Slc2a3, Pak3, Lmo7, Tmem72, Chmp2b, Ccdc42, Dnajb12,
Hand1, Pex5, Meaf6, Cdrt4, Pcgf1, Fbxl6, Lsm12, Washc1, Slc25a43, Ddx39b, Tmem9, Vps4a, Oxtr, Camk2d, Zxdc, Sox8, Spryd4, Lime1, Cyb5b, Adgrg6, Plagl1, Adgrl2, Abhd14b, Zfp148, Rnf121,
Gabrb1, Zdhhc6, Lypd1, Mrps31, Ppm1m, Commd10, Alg14, Brip1, Vldlr, Ucp2, Znrf2, Crb1, Pcdh18, Zfp92, Tomm6, Cdkn2c, Crim1, Crnkl1, Pard6b, Ddx27, Ripply3, Prkar1a, Ppox, Pla2g15, Gmip,
Mmrn1, Dhrs11, Metap1d, Igdcc3, Chek1, Thbs3, Cxcl2, Hnf1b, C3ORF14, Fbf1, Mbtd1, Trub1, Mxd4, Dus1l, Plscr3, Lpl, Rfx1, Negr1, Rax, Btk, Gps2, Atg10, Ccdc83, Hps1, Kcnk13,
C19ORF44, Rfx3, Snu13, Ptpn1, Eif4e3, Nle1, Pla2g5, Omg, Ap2m1, Tlx1, Egln2, Gtf2f2, Stim1, Myo9b, Tfcp2, Kcnc4, C10ORF35, Dhx34, Ptbp1, Gnpat, Bcl2l2, Mrps5, Ilkap, Arl5b, Tceal9,
Gas1, Slc6a6, Myh4, Pde9a, Rnf214, Tff3, Smpd4, Cnot9, Kif23, Zdhhc5, Nectin1, Necab2, Ttc14, Pnmt, Picalm, Fgf2, Ilf2, Eps8l1, LOC102723545, Slc25a22, Senp7, Thra, Nme4, Rmnd1, Tekt3,
Lamb3, B4galnt3, Traf1, Fyco1, Cnot1, Slc15a1, Galnt11, Parp14, Ankle2, Csrnp2, Cmbl, Hinfp, Pkp1, Gata3, Smoc1, Hip1, Tmem39b, Saa1, Ak2, Eif2ak3, Kcnv2, Or2t1, Entpd6, Ddx39a, Ptrh2,
Pold1, Fndc7, Vps11, Gadl1, Serp2, MZT2A, Ropn1l, Mdp1, Des, Dcaf7, C9ORF85, Arhgef16, Prph2, Prph, Gdf1, Plcz1, Crhr2, Blcap, Rreb1, Ankrd61, SLC22A24, Otulinl, Prr3, Tmem120b, Fance, Tars1,
Chd2, Usp16, Trpc7, Itga4, Slc9a1, Cpa3, Fcer2a, Kctd11, Epcam, Pcsk9, Gpr85, Crybb1, Pth1r, Cd1d1, Ascc2, Lman2l, Tex10, C10ORF90, Riok3, Pcdh11x, Chic2, Eif2b2, Il4ra, Sbsn, Thap2,
Tfpt, Trmt5, Foxd1, Kctd4, Hmcn1, Tprg1, Pnrc2, Vit, Nr2f1, Wfikkn2, Cd209a, Pcna, Adcy6, Cep55, Elk3, Ap1g2, Abhd16a, Diablo, Ikbkb, Arhgap19, Ino80, Armc9, Crtc2, Ptdss2, Flt1,
Ppp1r7, Rbfox1, N4bp2l1, Trpc4ap, Plekhf2, L2hgdh, Xpo7, Trhr, Bcorl1, Grhl1, Cdh4, Slc2a10, Glt8d1, Xrcc6, Prg2, Slc4a10, Esr1, Pcgf6, Nkain2, Snrnp27, Shmt1, Armc8, Polr2k, Klk9, Tfdp1

Down-regulated or lower (300):
A4galt, Abca1, Abcb9, Abcc2, Acsm4, Acss2, Actr5, Adad2, Adamtsl3, Adss1, Agbl2, Agtrap, Akap12, Ampd1, Ano10, Anxa5, Apcs, Apeh, Arhgef10, Arhgef10l, Arrdc5, Art3, Atg4a, Awat2, B4galnt2,
Bcl6b, Brdt, C16ORF13, C17ORF89, C1ORF106, C2ORF44, C2ORF88, C6ORF120, C9ORF69, C9orf72, Ca14, Carmil1, Casp8, Cavin4, Ccdc120, Ccdc61, Ccl1, Ccr2, Cd109, Cd300lg, Cdc50b, Cdhr3, Cdr2l, Cebpg, Cfh,
Cfl2, Chtf18, Cib1, Cldn12, Cln6, Clvs1, Ccr4, Col4a5, Cryba2, Crygn, Cst8, Ctnnal1, Cubn, Cyb5d1, Dck, Ddx11, Disp1, Dkk4, Dnajc25, Dnajc5b, Dscc1, Dtwd2, Eml3, Epyc, ERVFRD-1,
Fam135a, Fam163a, Fam170a, FAM205A, Fam78b, Fancc, Fbxo32, Fdxacb1, Fermt3, Fgf18, Fhdc1, Fmnl3, Fmo3, G6pdx, Gatm, Gnb3, Gngt1, Gp2, Gpc2, Gpx2, Gramd2b, Grhl2, Gtpbp8, Gtse1, Gsr,
H1f6, Hacl1, Hao1, Hcn2, Higd1a, Hivep1, Hormad1, Iah1, Il6st, Immp2l, Ing1, Isca2, Itfg2, Itga2, Itga5, Itga7, Itgad, Itgb1, Itgb1bp1, Itpr3, Kbtbd12, Kcnh8, Kcnj10, Kcnj8, Kif13a,
Klf15, Klk6, Layn, Lct, Letm2, Lgi3, Lgi4, Llgl1, LOC101929469, LOC390937, Lpar6, Lpcat1, Lrch2, Lrg1, Lrig3, Lrp2bp, Lrrc8c, Lrrtm2, Lsm5, Ltc4s, Magea10, Map7d3, Mboat1, Mcm8, Metrn,
Mkrn3, Mog, Mrpl18, Mrps11, Mul1, Mxd1, Nags, Nanos3, Ncf4, Ndufb5, Neil1, Nfe2l3, Nif3l1, Nmral1, Nop10, Npc1, Nr1h2, Nrip2, Ntn4, Ntrk1, Nup54, Nus1, Obscn, Ociad1, Odam,
Opalin, Or10j5, Or10q1, Or4k5, Or52b4, Or52l1, Ostf1, P2ry1, Padi2, Pak4, Pals2, Paqr8, pc, Pcbd2, Pdcd1, Pdcl2, Pdcl3, Phlpp1, Pik3ap1, Pilra, Pjvk, Pkd2l1, Pkn3, Plcb4, Plekhm3,
Plin3, Plod1, Pls1, Plscr5, Pom121l2, Ppard, Ppp1r14a, Ppp1r42, Ppp3cc, Pptc7, Pram1, Prdx1, Prdx4, Prpsap2, Psmb9, Psmg2, Pstk, Ptgds, Ptger1, Ptgfr, Pus7l, Pmp22, Pym1, Rab33a, Rad50,
Rbpjl, Rassf4, Rinl, Rnf144a, Rnf152, Rnf166, Rprd1b, Rtn4ip1, S100a4, Samd10, Scn1a, Scn4b, Sdsl, Selenbp1, SERPINB1, Serpinf1, Slain2, Slc16a1, Slc20a2, Slc25a15, Slc25a39, SLC35E2B, Slc38a5, Snupn, Snx19,
Snx9, Sowahb, Sox13, Sp1, Spata3, Spesp1, Stard9, Stk24, Stk33, Stxbp3, Sufu, Syt5, Tektl1, Tifa, Timm10, Timm23, Tjp2, Tmem132c, Tmem171, Tmem238, Tmem67, Tmem95, Tpcn2, Tpo, Tpra1,
Tprkb, TRIM6-TRIM34, Tsc22d3, Tshz2, Tspan32, Tstd2, Ttk, Ttf2, Ttll10, Uba7, Ube2u, Ugt8a, Unc5cl, Urod, Vegfb, Vwf, Zan, Zbtb25, Zcchc17, Zfp608, ZNF251, ZNF519, ZNF567, ZNF804B, Zswim5
